Organism: Homo sapiens
Source: Alliance of Genome Resources disease annotations
Evidence codes: IAGP association of genotype and phenotype

Associated genes (1):
- PIGB (phosphatidylinositol glycan anchor biosynthesis class B): implicated, IAGP

Disease: acrofrontofacionasal dysostosis 1
An acrofrontofacionasal dysostosis that is characterized by intellectual disability, short stature, hypertelorism, broad notched nasal tip, cleft lip palate, postaxial camptobrachypolysyndactyly, fibular hypoplasia and anomalies of foot structure.
Identifier: DOID:0060226
Synonyms: acro fronto facio nasal dysostosis; acrofrontofacionasal dysostosis syndrome; AFFN dysostosis; cleft lip-palate with frontonasal dysostosis and postaxial polysyndactyly; polysyndactyly, postaxial, frontonasal dysostosis, and cleft lip-palate; Richieri-Costa-Colletto syndrome
Parent terms: is a acrofrontofacionasal dysostosis
